Organism: Macaca mulatta
Source: Gene Ontology annotations
Aspect: molecular function
Evidence codes: IEA electronic annotation

Genes annotated directly (1):
- HENMT1 (HEN methyltransferase 1): enables, IEA

GO term: small RNA 2'-O-ribose methyltransferase activity
Catalysis of the transfer of a methyl group from S-adenosyl-L-methionine to the oxygen atom of a nucleoside residue in a small RNA molecule. Reaction: S-adenosyl-L-methionine + small RNA = S-adenosyl-L-homocysteine + small RNA containing a 3'-terminal 2'-O-methylnucleotide.
Identifier: GO:0090486
Synonyms: small RNA 2'-O-methyltransferase; small RNA 2'-O-methyltransferase activity
Parent terms: is a RNA 2'-O-methyltransferase activity
